CHD3 (Homo sapiens): relations recorded in curated interaction databases (part 1 of 2)

CHD3 interacts with AATF (BioGRID) [PMID 28977666]; ABCA10 (HPRD) [PMID 16169070]; ACE2 (BioGRID) [PMID 36057605]; ACIN1 (BioGRID) [PMID 28977666]; ACTB (BioGRID) [PMID 28977666]; ACTC1 (BioGRID) [PMID 28977666]; ACTG1 (BioGRID) [PMID 28977666]; ACTR1B (IntAct/HPRD) [PMID 16169070]; ADAR (BioGRID) [PMID 28977666]; ADARB1 (BioGRID) [PMID 32433965, 33961781]; ADH5 (IntAct/BioGRID/HPRD) [PMID 16169070]; ADNP (BioGRID) [PMID 28977666]; AIMP2 (IntAct/BioGRID) [PMID 21900206]; AKAP8 (BioGRID) [PMID 28977666]; AKAP8L (BioGRID) [PMID 28977666]; ALB (BioGRID) [PMID 28977666]; ALYREF (BioGRID) [PMID 28977666]; ANAPC10 (HPRD) [PMID 15383276]; ANXA2 (BioGRID) [PMID 28977666]; API5 (BioGRID) [PMID 28977666]; APOBEC3C (BioGRID) [PMID 33961781]; APOD (BioGRID) [PMID 28977666]; AR (BioGRID) [PMID 33640491]; ARG1 (BioGRID) [PMID 28977666]; ARID1A (BioGRID) [PMID 28977666].
CHD3 interacts with ARID4B (BioGRID) [PMID 24981860]; ASCC2 (BioGRID) [PMID 28977666]; ASCC3 (BioGRID) [PMID 28977666]; ATAD3A (BioGRID) [PMID 28977666]; ATAD3B (BioGRID) [PMID 28977666]; ATAD5 (BioGRID) [PMID 28977666]; ATF1 (BioGRID) [PMID 28977666]; ATP5F1A (BioGRID) [PMID 28977666]; ATP5F1B (BioGRID) [PMID 28977666]; ATP5F1C (BioGRID) [PMID 28977666]; ATP5IF1 (IntAct/BioGRID/HPRD) [PMID 16169070]; ATP5PB (BioGRID) [PMID 28977666]; ATP5PO (BioGRID) [PMID 28977666]; AURKAIP1 (IntAct/BioGRID) [PMID 29568061]; BARD1 (BIND/IntAct/BioGRID) [PMID 15383276]; BAZ1A (BioGRID) [PMID 28977666, 35831314]; BAZ1B (BioGRID) [PMID 28977666]; BCAS2 (BioGRID) [PMID 28977666]; BCL11A (BioGRID) [PMID 24981860, 28977666]; BCL11B (DIP/BioGRID) [PMID 19497860, 24981860, 28977666, 33961781]; BCL6 (BIND/BioGRID) [PMID 15454082]; BCLAF1 (BioGRID) [PMID 28977666]; BCOR (BioGRID) [PMID 23658227]; BEND7 (BioGRID) [PMID 28977666]; BHLHE40 (IntAct/BioGRID/HPRD) [PMID 16169070].
CHD3 interacts with BMI1 (IntAct/BioGRID) [PMID 24457600, 34316702]; BPTF (BioGRID) [PMID 24981860]; BRD1 (BioGRID) [PMID 27142060]; BRD2 (BioGRID) [PMID 28977666]; BRD4 (BioGRID) [PMID 30554943, 32416067]; BRIX1 (BioGRID) [PMID 28977666]; BRMS1L (BioGRID) [PMID 24981860]; BYSL (BioGRID) [PMID 28977666]; C17orf49 (BioGRID) [PMID 24981860]; C19orf47 (BioGRID) [PMID 28977666]; C1orf35 (BioGRID) [PMID 28977666]; C4orf17 (IntAct/BioGRID/HPRD) [PMID 16169070]; C7orf50 (BioGRID) [PMID 28977666]; CAPRIN1 (BioGRID) [PMID 28977666]; CASP14 (BioGRID) [PMID 28977666]; CASP6 (IntAct/BioGRID/HPRD) [PMID 16169070]; CASP8 (IntAct/BioGRID/HPRD) [PMID 16169070]; CBFA2T3 (DIP) [PMID 19497860]; CBX1 (IntAct/BioGRID) [PMID 21888893, 28977666]; CBX3 (IntAct/BioGRID) [PMID 21888893, 28977666, 34079125]; CBX4 (BioGRID) [PMID 27068747]; CBX5 (IntAct) [PMID 28977666]; CCAR1 (BioGRID) [PMID 28977666]; CCAR2 (DIP/BioGRID) [PMID 18235501, 28977666]; CCDC137 (BioGRID) [PMID 28977666].
CHD3 interacts with CCDC8 (BioGRID) [PMID 24711643]; CD2BP2 (BioGRID) [PMID 26344197]; CDC5L (BioGRID) [PMID 28977666]; CDK2AP1 (IntAct/BioGRID) [PMID 24981860, 25123934, 26496610, 28977666, 33961781]; CDK2AP2 (BioGRID) [PMID 33283408]; CEBPZ (BioGRID) [PMID 28977666]; CENPA (BioGRID) [PMID 34079125]; CENPV (BioGRID) [PMID 28977666]; CFAP418 (IntAct) [PMID 36233334]; CHAF1A (BioGRID) [PMID 24981860]; CHAF1B (BioGRID) [PMID 24981860]; CHD4 (IntAct/DIP/BioGRID/HPRD) [PMID 9804427, 9885572, 19497860, 22939629, 24981860, 25150861 and 3 more]; CHD5 (BioGRID) [PMID 24981860, 28977666]; CHD6 (BioGRID) [PMID 17027977]; CHERP (BioGRID) [PMID 28977666]; CHMP4B (IntAct) [PMID 16730941]; CHTOP (BioGRID) [PMID 28977666]; CIT (BioGRID) [PMID 31586073]; CLIP1 (BioGRID) [PMID 35831314]; COIL (BioGRID) [PMID 28977666]; CPE (IntAct/BioGRID/HPRD) [PMID 16169070]; CPSF1 (BioGRID) [PMID 26344197]; CPSF2 (BioGRID) [PMID 35831314]; CRCT1 (IntAct/BioGRID/HPRD) [PMID 16169070]; CREB1 (IntAct/BioGRID/HPRD) [PMID 16169070].
CHD3 interacts with CREBBP (BioGRID) [PMID 28680062]; CSE1L (BioGRID) [PMID 28977666]; CSNK2A1 (BioGRID) [PMID 17827154]; CSTF2 (IntAct/BioGRID/HPRD) [PMID 16169070]; CTBP1 (IntAct/BioGRID) [PMID 21900206]; CTR9 (BioGRID) [PMID 28977666]; CTTN (BioGRID/HPRD) [PMID 16169070]; CUX1 (BioGRID) [PMID 28977666]; DCD (BioGRID) [PMID 28977666]; DDOST (BioGRID) [PMID 28977666]; DDX1 (BioGRID) [PMID 28977666]; DDX10 (BioGRID) [PMID 28977666]; DDX17 (BioGRID) [PMID 28977666]; DDX18 (BioGRID) [PMID 28977666]; DDX21 (BioGRID) [PMID 28977666]; DDX23 (BioGRID) [PMID 28977666]; DDX24 (BioGRID) [PMID 28977666]; DDX27 (BioGRID) [PMID 28977666]; DDX39A (BioGRID) [PMID 28977666]; DDX39B (BioGRID) [PMID 28977666]; DDX3X (BioGRID) [PMID 28977666]; DDX41 (BioGRID) [PMID 28977666]; DDX42 (BioGRID) [PMID 28977666]; DDX46 (BioGRID) [PMID 28977666]; DDX47 (BioGRID) [PMID 28977666].
CHD3 interacts with DDX5 (IntAct/BioGRID) [PMID 20676135, 28977666]; DDX50 (BioGRID) [PMID 28977666]; DDX51 (BioGRID) [PMID 28977666]; DDX52 (BioGRID) [PMID 28977666]; DDX54 (BioGRID) [PMID 28977666]; DDX55 (BioGRID) [PMID 28977666]; DDX56 (BioGRID) [PMID 28977666]; DHX15 (BioGRID) [PMID 28977666]; DHX30 (BioGRID) [PMID 28977666]; DHX38 (BioGRID) [PMID 28977666]; DHX9 (BioGRID) [PMID 28977666]; DKC1 (BioGRID) [PMID 28977666]; DOT1L (BioGRID) [PMID 35850772]; DPY30 (BioGRID) [PMID 24981860]; DSG1 (BioGRID) [PMID 28977666]; DSG3 (BIND) [PMID 15383276]; DSP (BioGRID) [PMID 28977666]; EBNA1BP2 (BioGRID) [PMID 28977666]; EED (BioGRID) [PMID 24981860]; EEF1A1 (BioGRID) [PMID 28977666]; EFTUD2 (BioGRID) [PMID 28977666, 35831314]; EIF2S1 (BioGRID) [PMID 28977666]; EIF3A (BioGRID) [PMID 28977666]; EIF3B (BioGRID) [PMID 28977666]; EIF3C (BioGRID) [PMID 28977666].
CHD3 interacts with EIF3F (BioGRID) [PMID 28977666]; EIF3G (BioGRID) [PMID 28977666]; EIF3L (BioGRID) [PMID 28977666]; EIF4A1 (BioGRID) [PMID 28977666]; EIF4A3 (BioGRID) [PMID 28977666]; EIF4G1 (BioGRID) [PMID 28977666]; EIF4G2 (BioGRID) [PMID 28977666]; EIF6 (BioGRID) [PMID 28977666]; ELAVL1 (BioGRID) [PMID 28977666]; ELOA (BioGRID) [PMID 28977666]; ENO1 (BioGRID) [PMID 22658674]; ENTR1 (IntAct/BioGRID/HPRD) [PMID 16169070]; EP300 (BioGRID) [PMID 33742100]; EPB41L2 (BioGRID) [PMID 35831314]; EPOP (IntAct/BioGRID) [PMID 27705803]; EPRS1 (BioGRID) [PMID 28977666]; ERH (BioGRID) [PMID 28977666]; ESR2 (BioGRID) [PMID 29509190]; ETV5 (BioGRID) [PMID 17489097]; EWSR1 (BioGRID) [PMID 28977666]; EZH2 (BioGRID) [PMID 24981860, 27634302]; FABP4 (IntAct/BioGRID) [PMID 21900206]; FABP5 (BioGRID) [PMID 28977666]; FAM120A (BioGRID) [PMID 28977666]; FAM98A (BioGRID) [PMID 28977666].
CHD3 interacts with FBL (BioGRID) [PMID 28977666]; FBP2 (IntAct/BioGRID/HPRD) [PMID 16169070]; FGF13 (BioGRID) [PMID 33961781]; FHIP1B (IntAct) [PMID 34882091]; FIP1L1 (BioGRID) [PMID 28977666]; FLG2 (BioGRID) [PMID 28977666]; FMR1 (BioGRID) [PMID 28977666]; FNBP4 (BioGRID) [PMID 28977666]; FOXA1 (BioGRID) [PMID 27926873]; FTSJ3 (BioGRID) [PMID 28977666]; FUBP1 (IntAct/BioGRID) [PMID 16169070]; FUS (BioGRID) [PMID 28977666]; FXR2 (BioGRID) [PMID 28977666]; G3BP1 (BioGRID) [PMID 28977666]; GADD45A (IntAct/BioGRID) [PMID 21900206]; GAPDH (BioGRID) [PMID 28977666]; GATAD1 (BioGRID) [PMID 24981860]; GATAD2A (IntAct/DIP/BioGRID) [PMID 22939629, 24981860, 25150861, 26344197, 28514442, 28977666 and 2 more]; GATAD2B (IntAct/DIP/BioGRID) [PMID 24981860, 25150861, 26186194, 26344197, 28514442, 28977666 and 1 more]; GEMIN4 (BioGRID) [PMID 28977666]; GIT1 (BIND/IntAct/BioGRID/HPRD) [PMID 15383276]; GLYR1 (BioGRID) [PMID 28977666]; GNB2 (BioGRID) [PMID 28977666]; GNL2 (BioGRID) [PMID 28977666]; GNL3 (BioGRID) [PMID 28977666].
CHD3 interacts with GPATCH4 (BioGRID) [PMID 28977666]; GPS2 (IntAct/BioGRID/HPRD) [PMID 16169070]; GSE1 (BioGRID) [PMID 35831314]; GSK3B (IntAct/BioGRID) [PMID 21900206]; GTF2I (BioGRID) [PMID 28977666, 35831314]; GTPBP4 (BioGRID) [PMID 28977666]; H1-10 (BioGRID) [PMID 28977666]; H1-2 (BioGRID) [PMID 28977666]; H1-4 (BioGRID) [PMID 33961781]; H2AC12 (BioGRID) [PMID 28977666]; H2AC4 (BioGRID) [PMID 27248496]; H2AC8 (BioGRID) [PMID 27248496]; H2BC10 (BioGRID) [PMID 34079125]; H2BC12 (BioGRID) [PMID 28977666]; H2BC3 (BioGRID) [PMID 25533843, 27248496]; H2BC4 (BioGRID) [PMID 34079125]; H2BC6 (BioGRID) [PMID 34079125]; H2BC7 (BioGRID) [PMID 34079125]; H2BC8 (BioGRID) [PMID 34079125]; H2BC9 (BioGRID) [PMID 28977666]; H3-3A (BioGRID) [PMID 36089195]; H3-3B (BioGRID) [PMID 36089195]; H3C1 (IntAct/BioGRID) [PMID 11850410, 16728976, 25533843, 29020631, 29568061, 34079125 and 1 more]; H3C10 (IntAct/BioGRID) [PMID 11850410, 16728976, 25533843, 29020631, 29568061, 34079125 and 1 more]; H3C11 (IntAct/BioGRID) [PMID 11850410, 16728976, 25533843, 29020631, 29568061, 34079125 and 1 more].
CHD3 interacts with H3C12 (IntAct/BioGRID) [PMID 11850410, 16728976, 25533843, 29020631, 29568061, 34079125 and 1 more]; H3C2 (IntAct/BioGRID) [PMID 11850410, 16728976, 25533843, 29020631, 29568061, 34079125 and 1 more]; H3C3 (IntAct/BioGRID) [PMID 11850410, 16728976, 25533843, 29020631, 29568061, 34079125 and 1 more]; H3C4 (IntAct/BioGRID) [PMID 11850410, 16728976, 25533843, 29020631, 29568061, 34079125 and 1 more]; H3C6 (IntAct/BioGRID) [PMID 11850410, 16728976, 25533843, 29020631, 29568061, 34079125 and 1 more]; H3C7 (IntAct/BioGRID) [PMID 11850410, 16728976, 25533843, 29020631, 29568061, 34079125 and 1 more]; H3C8 (IntAct/BioGRID) [PMID 11850410, 16728976, 25533843, 29020631, 29568061, 34079125 and 1 more]; H4C1 (BioGRID) [PMID 27248496, 28977666, 30804502]; H4C11 (BioGRID) [PMID 27248496, 28977666, 30804502]; H4C12 (BioGRID) [PMID 27248496, 28977666, 30804502]; H4C13 (BioGRID) [PMID 27248496, 28977666, 30804502]; H4C14 (BioGRID) [PMID 27248496, 28977666, 30804502]; H4C15 (BioGRID) [PMID 27248496, 28977666, 30804502]; H4C16 (BioGRID) [PMID 27248496, 28977666, 30804502]; H4C2 (BioGRID) [PMID 27248496, 28977666, 30804502]; H4C3 (BioGRID) [PMID 27248496, 28977666, 30804502]; H4C4 (BioGRID) [PMID 27248496, 28977666, 30804502]; H4C5 (BioGRID) [PMID 27248496, 28977666, 30804502]; H4C6 (BioGRID) [PMID 27248496, 28977666, 30804502]; H4C8 (BioGRID) [PMID 27248496, 28977666, 30804502]; H4C9 (BioGRID) [PMID 27248496, 28977666, 30804502]; HABP4 (BIND/IntAct/BioGRID/HPRD) [PMID 12505151, 16169070, 16455055]; HAT1 (BioGRID) [PMID 24981860]; HCK (IntAct/BioGRID) [PMID 31980649]; HDAC1 (IntAct/DIP/BioGRID/HPRD) [PMID 9804427, 9885572, 11784859, 12705869, 17827154, 19497860 and 12 more].
CHD3 interacts with HDAC2 (IntAct/DIP/BioGRID/HPRD) [PMID 9804427, 9885572, 12198550, 12493763, 12705869, 17827154 and 10 more]; HDAC3 (BioGRID) [PMID 22939629]; HDLBP (BioGRID) [PMID 36244648]; HEXIM1 (BioGRID) [PMID 29845934]; HIC1 (BioGRID) [PMID 20547755]; HJURP (BioGRID) [PMID 24981860]; HMBOX1 (BioGRID) [PMID 28977666]; HMG20B (BioGRID) [PMID 35831314]; HMGXB4 (BioGRID) [PMID 24981860]; HNF4A (IntAct/BioGRID) [PMID 35140242]; HNRNPA0 (BioGRID) [PMID 28977666]; HNRNPA1 (BioGRID) [PMID 28977666]; HNRNPA2B1 (BioGRID) [PMID 28977666]; HNRNPA3 (BioGRID) [PMID 28977666]; HNRNPAB (BioGRID) [PMID 28977666]; HNRNPC (BioGRID) [PMID 28977666]; HNRNPCL2 (BioGRID) [PMID 33961781]; HNRNPD (BioGRID) [PMID 28977666]; HNRNPDL (BioGRID) [PMID 28977666]; HNRNPF (BioGRID) [PMID 28977666]; HNRNPH1 (BioGRID) [PMID 26760575, 28977666]; HNRNPH3 (BioGRID) [PMID 28977666]; HNRNPK (BioGRID) [PMID 28977666]; HNRNPL (BioGRID) [PMID 28611215, 28977666]; HNRNPM (BioGRID) [PMID 28977666].
CHD3 interacts with HNRNPR (BioGRID) [PMID 28977666]; HNRNPU (BioGRID) [PMID 28977666]; HNRNPUL2 (BioGRID) [PMID 28977666]; HP1BP3 (BioGRID) [PMID 28977666]; HRNR (BioGRID) [PMID 28977666]; HSD17B10 (IntAct/BioGRID) [PMID 21900206]; HSF1 (BioGRID) [PMID 17922035]; HSFY1 (IntAct/BioGRID) [PMID 28514442, 33961781]; HSFY2 (IntAct/BioGRID) [PMID 28514442, 33961781]; HSP90AA1 (BioGRID) [PMID 28977666]; HSP90AB1 (BioGRID) [PMID 28977666]; HSPA1A (BioGRID) [PMID 28977666]; HSPA1B (BioGRID) [PMID 28977666]; HSPA5 (BioGRID) [PMID 28977666]; HSPA7 (BioGRID) [PMID 28977666]; HSPA8 (BioGRID) [PMID 28977666]; HSPA9 (BioGRID) [PMID 28977666]; HSPD1 (BioGRID) [PMID 28977666]; HSPH1 (IntAct/BioGRID/HPRD) [PMID 16169070]; HTATSF1 (BioGRID) [PMID 28977666]; HTT (BIND/IntAct/BioGRID/HPRD) [PMID 15383276]; HYPK (BioGRID) [PMID 23272104]; IARS1 (BioGRID) [PMID 28977666]; IGF2BP1 (BioGRID) [PMID 28977666]; IGF2BP2 (BioGRID) [PMID 28977666].
CHD3 interacts with IGF2BP3 (BioGRID) [PMID 28977666]; IK (IntAct/BioGRID/HPRD) [PMID 16169070, 28977666]; IKZF1 (IntAct/BioGRID/HPRD) [PMID 10204490, 28514442, 30760870, 33961781, 35583604]; IKZF3 (BioGRID/HPRD) [PMID 10204490, 30760870, 35583604]; ILF2 (BioGRID) [PMID 28977666]; ILF3 (BioGRID) [PMID 28977666]; IMMT (BIND/IntAct/BioGRID/HPRD) [PMID 15383276, 16169070]; IQGAP1 (BioGRID) [PMID 28977666]; IRF9 (HPRD) [PMID 15383276]; IVNS1ABP (IntAct/BioGRID) [PMID 16169070]; JUN (IntAct/BioGRID) [PMID 21196933, 25609649]; JUP (BioGRID) [PMID 28977666]; KDM1A (IntAct/DIP/BioGRID) [PMID 19497860, 19703393, 21937684, 34709266, 35831314]; KDM5B (BioGRID) [PMID 21937684]; KHDRBS1 (BioGRID) [PMID 28977666]; KIF15 (IntAct/BioGRID/HPRD) [PMID 16169070]; KIF23 (BioGRID) [PMID 31586073]; KLF12 (IntAct/BioGRID) [PMID 35140242]; KLF3 (IntAct/BioGRID) [PMID 35140242]; KMT2A (BioGRID) [PMID 12453419]; KNOP1 (BioGRID) [PMID 28977666]; KPNA1 (BioGRID) [PMID 28977666, 33961781]; KPNA2 (BioGRID/HPRD) [PMID 15383276, 28977666]; KPNA3 (BioGRID) [PMID 28977666]; KPNB1 (BIND/IntAct/BioGRID/HPRD) [PMID 15383276].
CHD3 interacts with KRI1 (BioGRID) [PMID 28977666]; KRR1 (BioGRID) [PMID 28977666]; KRT1 (BioGRID) [PMID 28977666]; KRT10 (BioGRID) [PMID 28977666]; KRT14 (BioGRID) [PMID 28977666]; KRT16 (BioGRID) [PMID 28977666]; KRT17 (BioGRID) [PMID 28977666]; KRT19 (BioGRID) [PMID 28977666]; KRT2 (BioGRID) [PMID 28977666]; KRT3 (BioGRID) [PMID 28977666]; KRT4 (BioGRID) [PMID 28977666]; KRT5 (BioGRID) [PMID 28977666]; KRT6A (BioGRID) [PMID 28977666]; KRT6B (BioGRID) [PMID 28977666]; KRT6C (BioGRID) [PMID 28977666]; KRT77 (BioGRID) [PMID 28977666]; KRT78 (BioGRID) [PMID 28977666]; KRT8 (BioGRID) [PMID 28977666]; KRT80 (BioGRID) [PMID 28977666]; KRT84 (BioGRID) [PMID 28977666]; KRT9 (BioGRID) [PMID 28977666]; LARP1 (BioGRID) [PMID 28977666]; LAS1L (BioGRID) [PMID 28977666]; LCN1 (BioGRID) [PMID 28977666]; LDB1 (DIP) [PMID 19497860].
CHD3 interacts with LGALS7 (BioGRID) [PMID 28977666]; LGALS7B (BioGRID) [PMID 28977666]; LGR4 (BioGRID) [PMID 24639526]; LIG3 (BioGRID) [PMID 28977666]; LIN37 (BioGRID) [PMID 24981860]; LIN52 (BioGRID) [PMID 24981860]; LIN9 (BioGRID) [PMID 24981860]; LMNA (BioGRID) [PMID 28977666, 30419336]; LMNB1 (BioGRID) [PMID 28977666]; LRIF1 (BIND/IntAct/BioGRID/HPRD) [PMID 15383276]; LRRC59 (BioGRID) [PMID 28977666]; LTF (BioGRID) [PMID 28977666]; LUC7L (BioGRID) [PMID 28977666]; LUC7L2 (IntAct/BioGRID/HPRD) [PMID 16169070]; LUC7L3 (BioGRID) [PMID 28977666]; LYAR (BioGRID) [PMID 28977666]; LYL1 (DIP) [PMID 19497860]; LYZ (BioGRID) [PMID 28977666]; MAFG (IntAct/BioGRID/HPRD) [PMID 16169070]; MAGEB2 (BioGRID) [PMID 33961781]; MAN2A2 (IntAct/BioGRID/HPRD) [PMID 16169070]; MATR3 (BioGRID) [PMID 28977666]; MB (BioGRID) [PMID 28977666]; MBD2 (IntAct/BioGRID) [PMID 10444591, 11297506, 24981860, 28977666, 35831314]; MBD3 (IntAct/BioGRID/HPRD) [PMID 12705869, 22939629, 24981860, 25123934, 28977666, 35831314].
CHD3 interacts with MBD3L1 (IntAct/BioGRID) [PMID 15456747, 26186194, 28514442, 33961781]; MBD3L2 (BioGRID) [PMID 33961781]; MCM2 (BioGRID) [PMID 25963833]; MCM3 (BioGRID) [PMID 28977666]; MCM5 (BioGRID) [PMID 28977666]; MCM7 (BioGRID) [PMID 28977666]; MDN1 (BioGRID) [PMID 28977666]; MECOM (BioGRID) [PMID 28977666]; MEN1 (BioGRID) [PMID 35850772]; METAP2 (BioGRID) [PMID 26344197]; MKI67 (IntAct/BioGRID) [PMID 26949251, 28977666]; MOV10 (BioGRID) [PMID 22658674]; MRE11 (BioGRID) [PMID 28977666]; MRPL22 (BioGRID) [PMID 24981860]; MRTO4 (BioGRID) [PMID 28977666]; MSH6 (BioGRID) [PMID 28977666, 35831314]; MTA1 (IntAct/DIP/BioGRID) [PMID 9885572, 12431981, 17922035, 24981860, 25150861, 26344197 and 2 more]; MTA2 (IntAct/DIP/BioGRID/HPRD) [PMID 10444591, 11297506, 12705869, 19703393, 22939629, 24981860 and 4 more]; MTA3 (IntAct/DIP/BioGRID/HPRD) [PMID 12705869, 24981860, 25150861, 26344197, 28977666]; MTDH (BioGRID) [PMID 28977666]; MTF2 (BioGRID) [PMID 24981860]; MTREX (BioGRID) [PMID 28977666]; MX1 (BioGRID) [PMID 25447205]; MYB (BioGRID) [PMID 17344210]; MYBBP1A (BioGRID) [PMID 28977666].
CHD3 interacts with MYBL2 (BioGRID) [PMID 24981860]; MYH10 (BioGRID) [PMID 28977666]; MYH9 (BioGRID) [PMID 28977666]; MYL6 (BioGRID) [PMID 28977666]; MYO1B (BioGRID) [PMID 28977666]; NAA40 (BioGRID) [PMID 33916271]; NAALADL1 (HPRD) [PMID 16169070]; NAB2 (BioGRID) [PMID 16574654]; NAT10 (BioGRID) [PMID 28977666]; NCBP1 (BioGRID) [PMID 28977666]; NCBP3 (BioGRID) [PMID 28977666]; NCL (BioGRID) [PMID 28977666]; NCOA5 (BioGRID) [PMID 28977666]; NEFL (BIND/IntAct/BioGRID/HPRD) [PMID 15383276]; NFKB1 (IntAct) [PMID 25609649]; NFX1 (BioGRID) [PMID 31059266]; NGDN (BioGRID) [PMID 28977666]; NIFK (BioGRID) [PMID 28977666]; NKRF (BioGRID) [PMID 28977666]; NLE1 (BioGRID) [PMID 37689310]; NOC2L (BioGRID) [PMID 28977666]; NOC3L (BioGRID) [PMID 28977666]; NOC4L (DIP/BioGRID) [PMID 18235501, 28977666]; NOL10 (BioGRID) [PMID 28977666]; NOL6 (BioGRID) [PMID 28977666].